Gene list: protein stabilization (GO:0050821)
Species: Drosophila melanogaster
Database: FlyEnrichr library GO Biological Process 2018
Set type: genes annotated to a Gene Ontology biological process

Genes (30):
fw, Sgt1, Cdc37, CSN1b, CSN3, CG12379, CSN7, CSN8, CSN4, CSN6, ntc, Mlf, CSN5, Bap170, shf, ric8a, DnaJ-1, 14-3-3zeta, crb, trsn, Usp47, Hipk, Mhc, sicily, tws,
Ccs, Cnx99A, CG8206, Snx3, alien
